Creatine kinase (CK)
Therapeutic Target Database, literature-reported target

Gene: CKB; CKMT2; CKMT1A; CKM
Synonyms: Creatine kinase
Class: Kinase
Function: Reversibly catalyzes the transfer of phosphate between ATP and various phosphogens (e.g. creatine phosphate). Creatine kinase isoenzymes play a central role in energy transduction in tissues with large, fluctuating energy demands, such as skeletal muscle, heart, brain and spermatozoa.

Drugs by highest clinical status
Investigative: Iodoacetamide (inhibitor); 5-(4'-benzoylbiphenyl-4-yl)-2-furoic acid (inhibitor)
